# Long QT Syndrome

Organism: Homo sapiens
Source: Enrichr library GeDiPNet 2023
Set type: genes associated with a disease
Resource: http://gedipnet.bicnirrh.res.in/

Genes (28):
- AKAP9 (A-kinase anchoring protein 9)
- ALG10 (ALG10 alpha-1,2-glucosyltransferase)
- ALG10B (ALG10 alpha-1,2-glucosyltransferase B)
- ANK2 (ankyrin 2)
- CACNA1C (calcium voltage-gated channel subunit alpha1 C)
- CALM1 (calmodulin 1)
- CALM2 (calmodulin 2)
- CAV3 (caveolin 3)
- CYP1A1 (cytochrome P450 family 1 subfamily A member 1)
- DSP (desmoplakin)
- KCNE1 (potassium voltage-gated channel subfamily E regulatory subunit 1)
- KCNE2 (potassium voltage-gated channel subfamily E regulatory subunit 2)
- KCNE3 (potassium voltage-gated channel subfamily E regulatory subunit 3)
- KCNH2 (potassium voltage-gated channel subfamily H member 2)
- KCNJ5 (potassium inwardly rectifying channel subfamily J member 5)
- KCNQ1 (potassium voltage-gated channel subfamily Q member 1)
- KCNQ1-AS1 (KCNQ1 antisense RNA 1)
- KCNQ1OT1 (KCNQ1 opposite strand/antisense transcript 1)
- MYBPC3 (myosin binding protein C3)
- POMC (proopiomelanocortin)
- PTEN (phosphatase and tensin homolog)
- RYR2 (ryanodine receptor 2)
- SCN4B (sodium voltage-gated channel beta subunit 4)
- SCN5A (sodium voltage-gated channel alpha subunit 5)
- SLC2A5 (solute carrier family 2 member 5)
- SNTA1 (syntrophin alpha 1)
- SSUH2 (ssu-2 homolog)
- TECRL (trans-2,3-enoyl-CoA reductase like)
